Cryopyrin-Associated Periodic syndromes (CAPS)
Homo sapiens, Enrichr library Rare Diseases AutoRIF ARCHS4 Predictions

Set type: genes associated with a disease
Resource: https://amp.pharm.mssm.edu/geneshot/

Genes (200):
DOCK8, PIK3AP1, ADAM8, ZDHHC18, VASP, ABTB1, EMILIN2, UNC93B1, NCF1B, CCR5, SOD2, PROK2, DPEP2, TNFAIP2, PLEKHO2, PPP1R18, AMPD3, CASP4, SQOR, FCER1G, CXCR2, NFKB2, ELF4, LILRB2, SIGLEC14,
TRIM25, CDC42SE1, ALOX5, HLA-E, PPM1M, NCF4, ARHGAP30, MAN2B1, FPR1, CHST15, PRKCD, ADGRE2, ADGRE5, FFAR2, HELZ2, DOK3, TLR1, EHD1, CXCR1, AP5B1, ARRB2, SLC43A2, SPI1, CASP5, LSP1,
LILRA1, PIK3CD, STXBP2, ARHGAP9, NAMPT, GLT1D1, CYBB, WIPF1, P2RY13, APOBEC3A, RHOG, GMIP, CCR1, TYROBP, SELPLG, ARAP1, IL10RA, IGSF6, CFP, TLR6, LILRA6, SMAP2, DDX60L, ATG16L2, SLC15A3,
TCIRG1, DOCK2, CLEC7A, TYMP, NPL, NCF1C, NOD2, SIRPB2, STAT6, PLCB2, MXD1, ITGAM, RPS6KA1, IL6R, MPEG1, LRRC25, SIRPB1, CTSS, IL17RA, BCL6, APOBR, RNF149, LILRB4, RASSF2, RASGRP4,
AOAH, WAS, MYO9B, TREM1, RIN3, CSF2RB, TNIP1, ADA2, OSCAR, PTAFR, AC018755.18, CD4, ITGAX, LILRA2, LITAF, RASSF5, TBXAS1, FCGR2C, VNN2, CYTH1, CEACAM3, CORO1A, GPR84, PIK3R5, ZC3H12A,
IFNGR2, SLC11A1, SECTM1, APBB1IP, LILRB3, PILRA, TLR4, LILRA5, NBEAL2, TLR2, HLA-B, SIGLEC1, NCF1, CLEC4E, SIRPA, NADK, EVI2B, LCP2, VSIR, C5AR1, BCL3, CPPED1, FGR, LCP1, TAP1,
IRF1, FMNL1, CD53, ARHGAP27, GPSM3, PLBD1, NCF2, JAML, SIGLEC5, MOB3A, ARHGAP45, ARHGAP25, FGD3, ADGRG3, NINJ1, ADGRE1, LYN, DHX58, NCKAP1L, CYTH4, RNF19B, LGALS9, TNFRSF1B, HRH2, STK40,
STX11, TLR8, NFAM1, HCK, FPR2, SBNO2, HK3, MNDA, ACSL1, CD300LB, PTPRE, THEMIS2, LAPTM5, HCLS1, MYO1F, SIGLEC9, HLA-A, TNFRSF10C, VAV1, GBP2, LILRB1, EFHD2, AQP9, MEFV, MX2
